# exonuclease activity (GO:0004527)

Organism: Danio rerio
Source: FishEnrichr library GO Molecular Function 2018
Set type: genes annotated to a Gene Ontology molecular function

Genes (16):
apex1 apex2 cpsf3 dclre1b exd2 exd3 fan1 mre11a polg poln polq rad1 rad50 rad9a rad9b wrn
